Relations of Homo sapiens MBD2 in curated interaction databases, through Pathway Commons

MBD2 interacts with AAMP (BIND) [PMID 14633992]; ACTB (BioGRID) [PMID 35831314]; ACTL6A (BioGRID) [PMID 35831314]; AJAP1 (BIND) [PMID 14633992]; APOA1 (BIND) [PMID 14633992]; AR (IntAct/BioGRID) [PMID 33640491]; ARID1A (BioGRID) [PMID 35831314]; ARID4B (BioGRID) [PMID 24981860]; ASIC2 (BIND) [PMID 14633992]; ASIC4 (BIND) [PMID 14633992]; ASS1 (IntAct) [PMID 27593931]; ATM (BIND) [PMID 14633992]; AURKB (BIND) [PMID 14633992]; BARHL2 (IntAct) [PMID 27593931]; BAZ1A (BioGRID) [PMID 35831314]; BCCIP (BIND) [PMID 14633992]; BCL11A (BioGRID) [PMID 24981860]; BCL11B (BioGRID) [PMID 24981860, 33961781]; BCL2L11 (BIND) [PMID 14633992]; BDNF (BioGRID) [PMID 25476119]; BEND7 (IntAct/BioGRID) [PMID 21653829]; BIRC2 (BIND) [PMID 14633992]; BIRC3 (BIND) [PMID 14633992]; BIRC5 (BIND) [PMID 14633992]; BPTF (BioGRID) [PMID 24981860].
MBD2 interacts with BRD4 (BioGRID) [PMID 32416067]; BRMS1L (BioGRID) [PMID 24981860]; BTRC (BIND) [PMID 14633992]; C17orf49 (BioGRID) [PMID 24981860]; C1QBP (IntAct/BioGRID) [PMID 21653829]; C9orf78 (BioGRID) [PMID 35241646]; CAD (BioGRID) [PMID 35831314]; CCL2 (BIND) [PMID 14633992]; CCNA2 (BIND) [PMID 14633992]; CCND1 (BIND) [PMID 14633992]; CD82 (BIND) [PMID 14633992]; CD8A (HPRD) [PMID 9790534]; CDC27 (BIND) [PMID 14633992]; CDC42EP3 (IntAct) [PMID 27593931]; CDC6 (BIND) [PMID 14633992]; CDCA5 (IntAct/BioGRID) [PMID 26496610]; CDK1 (BIND) [PMID 14633992]; CDK2AP1 (IntAct/BioGRID) [PMID 20523938, 24981860, 25123934, 26496610, 33961781]; CDK2AP2 (BioGRID) [PMID 33283408]; CENPE (BIND) [PMID 14633992]; CHAF1A (BioGRID) [PMID 24981860]; CHAF1B (BioGRID) [PMID 24981860]; CHD3 (IntAct/BioGRID) [PMID 10444591, 11297506, 24981860, 28977666, 35831314]; CHD4 (IntAct/BioGRID/HPRD) [PMID 9790534, 24981860, 28977666, 32744500, 33283408, 35831314]; CHD5 (BioGRID) [PMID 24981860, 25247294].
MBD2 interacts with COPZ2 (BIND) [PMID 14633992]; COX5B (BIND) [PMID 14633992]; CREB1 (BIND) [PMID 14633992]; CREBBP (HPRD) [PMID 12665568]; CSMD2 (BIND) [PMID 14633992]; CSTF3 (BIND) [PMID 14633992]; CTSD (BIND) [PMID 14633992]; CXCL10 (BIND) [PMID 14633992]; CXCL8 (BIND) [PMID 14633992]; DDB2 (BIND) [PMID 14633992]; DDX18 (BIND) [PMID 14633992]; DHX8 (BIND) [PMID 14633992]; DHX9 (BioGRID/HPRD) [PMID 12665568]; DLG2 (BIND) [PMID 14633992]; DNMT1 (IntAct/BioGRID/HPRD) [PMID 10947852, 27593931]; DPF2 (BioGRID) [PMID 35831314]; DPY30 (BioGRID) [PMID 24981860]; EED (BioGRID) [PMID 24981860]; EGR2 (BIND) [PMID 14633992]; EHD1 (BIND) [PMID 14633992]; EHD3 (BIND) [PMID 14633992]; EIF3A (HPRD) [PMID 9790534]; ERBB2 (BIND) [PMID 14633992]; ERCC3 (BIND) [PMID 14633992]; ESR1 (IntAct/BioGRID) [PMID 20300195, 31527615].
MBD2 interacts with EZH2 (BioGRID) [PMID 24981860]; FAS (BIND) [PMID 14633992]; FBXO8 (BIND) [PMID 14633992]; FGF2 (BIND) [PMID 14633992]; FGF4 (BIND) [PMID 14633992]; FLI1 (BIND) [PMID 14633992]; FLRT1 (BIND) [PMID 14633992]; FOSL1 (BIND) [PMID 14633992]; FZD8 (BIND) [PMID 14633992]; GAD1 (BioGRID) [PMID 25476119]; GAL (BIND) [PMID 14633992]; GAPVD1 (BioGRID) [PMID 35831314]; GATAD1 (BioGRID) [PMID 24981860]; GATAD2A (IntAct/BioGRID/HPRD) [PMID 12183469, 16415179, 24981860, 25753662, 26264872, 26344197 and 6 more]; GATAD2B (IntAct/BioGRID/HPRD) [PMID 11756549, 12183469, 24981860, 26186194, 26344197, 28514442 and 2 more]; GGNBP2 (BIND) [PMID 14633992]; GMPPA (BIND) [PMID 14633992]; GPN1 (BioGRID) [PMID 12588985]; GRID1 (BIND) [PMID 14633992]; GSTP1 (BIND) [PMID 14633992]; GTF2H1 (BIND) [PMID 14633992]; GYPC (BIND) [PMID 14633992]; H2AX (BioGRID) [PMID 28242625]; H2AZ1 (BioGRID) [PMID 28242625]; H3C1 (BioGRID) [PMID 34079125].
MBD2 interacts with H3C10 (BioGRID) [PMID 34079125]; H3C11 (BioGRID) [PMID 34079125]; H3C12 (BioGRID) [PMID 34079125]; H3C2 (BioGRID) [PMID 34079125]; H3C3 (BioGRID) [PMID 34079125]; H3C4 (BioGRID) [PMID 34079125]; H3C6 (BioGRID) [PMID 34079125]; H3C7 (BioGRID) [PMID 34079125]; H3C8 (BioGRID) [PMID 34079125]; H4C1 (BioGRID) [PMID 30804502]; H4C11 (BioGRID) [PMID 30804502]; H4C12 (BioGRID) [PMID 30804502]; H4C13 (BioGRID) [PMID 30804502]; H4C14 (BioGRID) [PMID 30804502]; H4C15 (BioGRID) [PMID 30804502]; H4C16 (BioGRID) [PMID 30804502]; H4C2 (BioGRID) [PMID 30804502]; H4C3 (BioGRID) [PMID 30804502]; H4C4 (BioGRID) [PMID 30804502]; H4C5 (BioGRID) [PMID 30804502]; H4C6 (BioGRID) [PMID 30804502]; H4C8 (BioGRID) [PMID 30804502]; H4C9 (BioGRID) [PMID 30804502]; HAT1 (BioGRID) [PMID 24981860]; HBB (BIND) [PMID 14633992].
MBD2 interacts with HBE1 (BIND) [PMID 14633992]; HDAC1 (IntAct/BioGRID/HPRD) [PMID 9790534, 10444591, 10471499, 11102443, 11297506, 12183469 and 12 more]; HDAC2 (IntAct/BioGRID/HPRD) [PMID 9790534, 10444591, 10471499, 11297506, 12183469, 16410616 and 8 more]; HINFP (BioGRID/HPRD) [PMID 11553631]; HJURP (BioGRID) [PMID 24981860]; HMG20A (IntAct/BioGRID) [PMID 26496610]; HMGXB4 (BioGRID) [PMID 24981860]; HNRNPC (BioGRID) [PMID 35831314]; HNRNPH1 (BioGRID) [PMID 26760575]; HNRNPM (BioGRID) [PMID 35158098]; HPSE2 (BIND) [PMID 14633992]; HSPH1 (BioGRID) [PMID 35831314]; IFI16 (BioGRID) [PMID 25693804]; IGF2 (BIND) [PMID 14633992]; IGF2-AS (BIND) [PMID 14633992]; IGFBP2 (BIND) [PMID 14633992]; IKZF1 (BioGRID) [PMID 30760870, 35583604]; IKZF3 (BioGRID) [PMID 30760870, 35583604]; IL1B (BIND) [PMID 14633992]; INSL3 (BioGRID) [PMID 33961781]; JMJD1C (BIND) [PMID 14633992]; KCNJ12 (BIND) [PMID 14633992]; KDM1A (BioGRID) [PMID 17634443, 35831314]; KDM5B (BioGRID) [PMID 21937684]; KDM5C (IntAct/BioGRID) [PMID 26496610].
MBD2 interacts with KPNA1 (BioGRID) [PMID 33961781]; LAMTOR3 (BioGRID) [PMID 21988832]; LAPTM4A (BIND) [PMID 14633992]; LHX8 (IntAct) [PMID 27593931]; LIMS1 (BIND) [PMID 14633992]; LIN37 (BioGRID) [PMID 24981860]; LIN52 (BioGRID) [PMID 24981860]; LIN9 (BioGRID) [PMID 24981860]; LMO1 (BIND) [PMID 14633992]; LRBA (BIND) [PMID 14633992]; LRP1B (BIND) [PMID 14633992]; MBD3 (BioGRID/HPRD) [PMID 9790534, 10444591, 10947852, 11297506, 15456747, 15701600 and 2 more]; MBD3L1 (BioGRID/HPRD) [PMID 15456747]; MBD3L2 (BioGRID) [PMID 15701600]; MED13 (BIND) [PMID 14633992]; MEIS1 (BIND) [PMID 14633992]; MEN1 (BIND) [PMID 14633992]; MINDY3 (BIND) [PMID 14633992]; MKI67 (BIND) [PMID 14633992]; MLXIPL (BioGRID) [PMID 34461288]; MMP1 (BIND) [PMID 14633992]; MPV17 (BIND) [PMID 14633992]; MRPL22 (BioGRID) [PMID 24981860]; MRPL23 (BIND) [PMID 14633992]; MSH2 (BIND) [PMID 14633992].
MBD2 interacts with MSH6 (BIND) [PMID 14633992]; MTA1 (BioGRID) [PMID 24981860, 26344197, 35831314]; MTA2 (IntAct/BioGRID/HPRD) [PMID 9790534, 10444591, 11102443, 11297506, 24981860, 25753662 and 2 more]; MTA3 (IntAct/BioGRID) [PMID 21258344, 24981860, 26344197]; MTF2 (BioGRID) [PMID 24981860]; MXI1 (BIND) [PMID 14633992]; MYBL2 (BioGRID) [PMID 24981860]; MYC (BioGRID) [PMID 36424410]; MYH9 (BioGRID) [PMID 35831314]; NBR2 (BIND) [PMID 14633992]; NCAM1 (BIND) [PMID 14633992]; NCOA4 (BIND) [PMID 14633992]; NEK1 (BIND) [PMID 14633992]; NEK8 (BIND) [PMID 14633992]; NFKB2 (BIND) [PMID 14633992]; NOC3L (BIND) [PMID 14633992]; NUP98 (BIND) [PMID 14633992]; OAT (IntAct) [PMID 27593931]; OSGEPL1 (BIND) [PMID 14633992]; PC (BIND) [PMID 14633992]; PCBP1 (BIND) [PMID 14633992]; PDGFC (BIND) [PMID 14633992]; PFKP (BIND) [PMID 14633992]; PHF1 (BioGRID) [PMID 24981860]; PHF12 (BioGRID) [PMID 24981860].
MBD2 interacts with PHF20L1 (IntAct/BioGRID) [PMID 26186194, 28514442]; PIK3AP1 (BIND) [PMID 14633992]; PIK3R5 (BIND) [PMID 14633992]; PKD2 (BIND) [PMID 14633992]; PLEKHA4 (BioGRID) [PMID 31091453]; PLEKHB1 (BIND) [PMID 14633992]; POLR2A (BioGRID) [PMID 12665568]; PPP2R2A (BioGRID) [PMID 35831314]; PRCP (BIND) [PMID 14633992]; PRMT1 (IntAct/BioGRID) [PMID 16980624, 21653829]; PRMT5 (BioGRID) [PMID 16428440, 16980624]; PSMC2 (BioGRID) [PMID 35831314]; PSMC3 (BioGRID) [PMID 35831314]; PSMC5 (BioGRID) [PMID 35831314]; PSMD2 (BioGRID) [PMID 35831314]; PSMD7 (BioGRID) [PMID 35831314]; PTK2B (BioGRID) [PMID 19661918]; PTPN13 (BIND) [PMID 14633992]; PTPN4 (BIND) [PMID 14633992]; PURB (IntAct/BioGRID) [PMID 32296183]; PWWP2A (BioGRID) [PMID 24981860]; PYGM (BIND) [PMID 14633992]; RAB34 (BIND) [PMID 14633992]; RAD21 (BioGRID) [PMID 35831314]; RAF1 (BioGRID) [PMID 36244648].
MBD2 interacts with RALYL (IntAct/BioGRID) [PMID 21653829]; RASGRP2 (BIND) [PMID 14633992]; RB1 (IntAct) [PMID 34591642]; RBBP4 (IntAct/BioGRID/HPRD) [PMID 9790534, 10471499, 11297506, 24981860, 25753662, 27705803 and 2 more]; RBBP7 (IntAct/BioGRID/HPRD) [PMID 9790534, 11297506, 24981860, 26186194, 27705803, 28514442 and 2 more]; RBL1 (BIND) [PMID 14633992]; RBPJ (IntAct/BioGRID) [PMID 25609649, 36129980]; RCOR1 (BioGRID) [PMID 35831314]; RELA (BIND) [PMID 14633992]; RELN (BioGRID) [PMID 25476119]; RET (BIND) [PMID 14633992]; RFC1 (BIND) [PMID 14633992]; RFX3 (IntAct/BioGRID) [PMID 27173435]; RNF113A (BioGRID) [PMID 35819319]; RPRM (BIND) [PMID 14633992]; RRM1 (BIND) [PMID 14633992]; SALL1 (BioGRID) [PMID 33961781]; SALL4 (BioGRID) [PMID 33961781]; SAP130 (BioGRID) [PMID 24981860]; SAP30 (BioGRID/HPRD) [PMID 9790534, 24981860]; SF1 (BIND) [PMID 14633992]; SGK2 (IntAct) [PMID 27593931]; SHPRH (BioGRID) [PMID 24981860]; SIN3A (BioGRID/HPRD) [PMID 9790534, 10950960, 24981860]; SIN3B (BioGRID) [PMID 24981860].
MBD2 interacts with SLC1A2 (BIND) [PMID 14633992]; SLC25A19 (BIND) [PMID 14633992]; SLC35F6 (BIND) [PMID 14633992]; SLC3A2 (BIND) [PMID 14633992]; SLC6A5 (BIND) [PMID 14633992]; SMARCA1 (BioGRID) [PMID 24981860]; SMARCA4 (BioGRID) [PMID 35831314]; SMARCA5 (BioGRID) [PMID 24981860, 35831314]; SMARCB1 (BioGRID) [PMID 35831314]; SMARCC1 (BioGRID) [PMID 35831314]; SMARCC2 (BioGRID) [PMID 35831314]; SMARCD2 (BioGRID) [PMID 35831314]; SMARCE1 (BioGRID) [PMID 35831314]; SMC1A (BioGRID) [PMID 35831314]; SMC3 (BioGRID) [PMID 35831314]; SMN1 (IntAct/BioGRID) [PMID 21653829]; SMN2 (IntAct/BioGRID) [PMID 21653829]; SOX2 (IntAct/BioGRID) [PMID 23667531]; SOX5 (IntAct/BioGRID) [PMID 35140242]; SOX6 (IntAct/BioGRID) [PMID 35140242]; SP110 (BIND) [PMID 14633992]; SPEG (BIND) [PMID 14633992]; SPI1 (BIND) [PMID 14633992]; SREBF1 (BIND) [PMID 14633992]; STAG1 (BioGRID) [PMID 35831314].
MBD2 interacts with STAG2 (BioGRID) [PMID 35831314]; STK11IP (BIND) [PMID 14633992]; STMN2 (BioGRID) [PMID 33961781]; SUDS3 (BioGRID) [PMID 24981860]; SUZ12 (BioGRID) [PMID 24981860]; SYT8 (BIND) [PMID 14633992]; TACC3 (BioGRID) [PMID 16410616]; TAOK1 (BIND) [PMID 14633992]; TASOR2 (BIND) [PMID 14633992]; TBC1D1 (BIND) [PMID 14633992]; TBC1D3 (BIND) [PMID 14633992]; TBP (BioGRID) [PMID 25363021]; TCF7L2 (BIND) [PMID 14633992]; TCN1 (BIND) [PMID 14633992]; TESK2 (IntAct) [PMID 27593931]; TFAP4 (BioGRID) [PMID 19505873]; TLK2 (IntAct) [PMID 33323470]; TM9SF3 (BIND) [PMID 14633992]; TMEM41B (BIND) [PMID 14633992]; TNS1 (BIND) [PMID 14633992]; TP53I3 (BIND) [PMID 14633992]; TRIM27 (BioGRID) [PMID 17049487]; TRIM5 (BIND) [PMID 14633992]; TRIM6 (BIND) [PMID 14633992]; TRPS1 (BioGRID) [PMID 33961781].
MBD2 interacts with TSGA10 (BIND) [PMID 14633992]; TSPAN32 (BIND) [PMID 14633992]; UVRAG (BIND) [PMID 14633992]; VIM (BIND) [PMID 14633992]; VTA1 (BioGRID) [PMID 35831314]; WDR19 (BIND) [PMID 14633992]; WDR77 (BioGRID) [PMID 16980624, 28977470]; WEE1 (BIND) [PMID 14633992]; ZBTB2 (BioGRID) [PMID 33301849]; ZMYND8 (IntAct/BioGRID) [PMID 26496610, 31753913]; ZNF219 (IntAct/BioGRID) [PMID 24981860, 26186194, 28514442, 33961781]; ZNF267 (HPRD) [PMID 12588985]; ZNF296 (BioGRID) [PMID 24981860]; ZNF512B (BioGRID) [PMID 24981860, 33961781]; ZPR1 (BIND) [PMID 14633992].
MBD2 is in a complex with ACTB (CORUM) [PMID 16217013]; ACTL6A (CORUM) [PMID 16217013]; ARID1A (CORUM) [PMID 16217013]; BAZ1A (CORUM) [PMID 12198550]; CHD3 (IntAct/CORUM) [PMID 11102443, 12198550, 14681455, 16428440, 21734722, 23340908 and 4 more]; CHD4 (IntAct/CORUM) [PMID 10444591, 11297506, 11756549, 14681455, 16217013, 16428440 and 6 more]; DPF2 (CORUM) [PMID 16217013]; GATAD2A (IntAct/CORUM) [PMID 11102443, 14681455, 16428440, 21734722, 23340908, 23791785 and 3 more]; GATAD2B (IntAct/CORUM) [PMID 11297506, 11756549, 14681455, 16217013, 16428440, 21734722 and 5 more]; HDAC1 (IntAct/CORUM) [PMID 10444591, 11102443, 11297506, 11756549, 12198550, 14681455 and 8 more]; HDAC2 (IntAct/CORUM) [PMID 10444591, 11297506, 11756549, 12198550, 14681455, 16217013 and 7 more]; HNRNPC (CORUM) [PMID 16217013]; KDM1A (CORUM) [PMID 11102443]; MBD3 (CORUM) [PMID 10444591, 11102443, 11297506, 11756549, 12198550, 16217013]; MTA1 (IntAct/CORUM) [PMID 12198550, 14681455, 16428440, 21734722, 23340908, 23791785 and 3 more]; MTA2 (IntAct/CORUM) [PMID 10444591, 11102443, 11297506, 11756549, 12198550, 14681455 and 8 more]; MTA3 (IntAct) [PMID 14681455, 16428440, 21734722, 23340908, 23791785, 24920672 and 2 more]; RAD21 (CORUM) [PMID 12198550]; RBBP4 (IntAct/CORUM) [PMID 10444591, 11102443, 11297506, 11756549, 12198550, 14681455 and 8 more]; RBBP7 (IntAct/CORUM) [PMID 10444591, 11102443, 11297506, 11756549, 12198550, 14681455 and 7 more]; RCOR1 (CORUM) [PMID 11102443]; SMARCA4 (CORUM) [PMID 16217013]; SMARCA5 (CORUM) [PMID 12198550]; SMARCB1 (CORUM) [PMID 16217013]; SMARCC1 (CORUM) [PMID 16217013].
MBD2 is in a complex with SMARCC2 (CORUM) [PMID 16217013]; SMARCD2 (CORUM) [PMID 16217013]; SMARCE1 (CORUM) [PMID 16217013]; SMC1A (CORUM) [PMID 12198550]; SMC3 (CORUM) [PMID 12198550]; STAG1 (CORUM) [PMID 12198550]; STAG2 (CORUM) [PMID 12198550].